GO term: non-collagenous component of basement membrane
Species: Rattus norvegicus
Database: Gene Ontology annotations
Description: The non-collagenous compartment of the solid phase in basement membrane ECM, including glycoproteins like laminins or nidogens.
Identifier: GO:0140144
Parent terms: is a external encapsulating structure; part of solid phase of basement membrane
Child terms with annotated genes: laminin network (14)
Aspect: cellular component
Evidence codes: IEA electronic annotation; ISO sequence orthology

Genes annotated directly: located in, IEA (29):
- Aebp1 (AE binding protein 1)
- Bmper (BMP-binding endothelial regulator)
- Cilp (cartilage intermediate layer protein)
- Cilp2 (cartilage intermediate layer protein 2)
- Coch (cochlin)
- Ecm1 (extracellular matrix protein 1)
- Egflam (EGF-like, fibronectin type III and laminin G domains)
- Fbln7 (fibulin 7)
- Hmcn1 (hemicentin 1)
- Hmcn2 (hemicentin 2)
- Igfbp7 (insulin-like growth factor binding protein 7)
- Igfbpl1 (insulin-like growth factor binding protein-like 1)
- Ltbp3 (latent transforming growth factor beta binding protein 3)
- Ltbp4 (latent transforming growth factor beta binding protein 4)
- Matn2 (matrilin 2)
- Matn3 (matrilin 3)
- Matn4 (matrilin 4)
- Mmrn1 (multimerin 1)
- Mmrn2 (multimerin 2)
- Oit3 (oncoprotein induced transcript 3)
- Pcolce (procollagen C-endopeptidase enhancer)
- Pcolce2 (procollagen C-endopeptidase enhancer 2)
- Rspo1 (R-spondin 1)
- Rspo2 (R-spondin 2)
- Rspo3 (R-spondin 3)
- Rspo4 (R-spondin 4)
- Tgfbi (transforming growth factor, beta induced)
- Thsd4 (thrombospondin type 1 domain containing 4)
- Vwa1 (von Willebrand factor A domain containing 1)

Genes annotated directly: located in, IEA; ISO (9):
- Postn (periostin)
- Fbn2 (fibrillin 2)
- Fras1 (Fraser extracellular matrix complex subunit 1)
- Efemp2 (EGF-like fibulin extracellular matrix protein 2)
- Tinag (tubulointerstitial nephritis antigen)
- Pxdn (peroxidasin)
- Creld1 (CRELD disulfide isomerase 1)
- Fbn1 (fibrillin 1)
- Fbln2 (fibulin 2)

Genes annotated directly: located in, ISO (5):
Fbln1, Nell1, Sparc, Tnc, Vtn

Further genes annotated to more specific terms (14):
- Lama3 (laminin subunit alpha 3)
- Lamc3 (laminin subunit gamma 3)
- Lama5 (laminin subunit alpha 5)
- Megf9 (multiple EGF-like-domains 9)
- Lamc2 (laminin subunit gamma 2)
- Lamb1 (laminin subunit beta 1)
- Lamb3 (laminin subunit beta 3)
- Pmp22 (peripheral myelin protein 22)
- Lamc1 (laminin subunit gamma 1)
- Ntn4 (netrin 4)
- Lama2 (laminin subunit alpha 2)
- Lama4 (laminin subunit alpha 4)
- Lama1 (laminin subunit alpha 1)
- Lamb2 (laminin subunit beta 2)
